Sigmops gracilis: curated Gene Ontology annotations
Source: UniProt-GOA
Evidence codes: ISS sequence or structural similarity

mitochondrial inner membrane (cellular component, GO:0005743)
- mt-cyb (Cytochrome b): located in, ISS
